# GUGUACA

Organism: Homo sapiens
Source: miEAA, miRBase Seed family mature

microRNAs (1):
hsa-miR-3177-5p
